Organism: Homo sapiens
Source: Enrichr library Rare Diseases GeneRIF Gene Lists
Set type: genes associated with a disease
Resource: https://www.ncbi.nlm.nih.gov/gene/about-generif

Genes (35):
PSEN1, CYP27A1, SPAST, HTRA1, MPZ, CCM2, DNM2, BSCL2, PMP22, TBK1, NEFL, GFAP, SPG7, GDAP1, ATP13A2, RNF213, SOD1, GJB1, COL4A1, MFN2, TRPV4, HOXB1, KIF5A, STIM1, MTHFR,
FA2H, PDCD10, ARHGDIB, MTMR2, KRIT1, GATA1, KIF1C, PRX, MT-ATP6, ABCD1

Gene set: Familial partial paralysis
